Disease: nuclear type mitochondrial complex I deficiency 10
Species: Rattus norvegicus
Database: Alliance of Genome Resources disease annotations
Description: A nuclear type mitochondrial complex I deficiency that has material basis in homozygous or compound heterozygous mutation in the NDUFAF2 gene on chromosome 5q12.1.
Identifier: DOID:0112075
Synonyms: MC1DN10; NDUFAF2-RELATED DISORDER
Parent terms: is a autosomal recessive disease; is a nuclear type mitochondrial complex I deficiency
Evidence codes: IEA electronic annotation

Associated genes (1):
- Ndufaf2 (NADH:ubiquinone oxidoreductase complex assembly factor 2): implicated via orthology, IEA based on NDUFAF2 (Hsa)
